# Progenitor cell, Ductal tissue

Organism: Homo sapiens
Source: CellMarker 2.0
Tissue: Ductal tissue
Condition: normal

Marker genes (2):
- PROM1 (prominin 1): experiment (PMID 32222998)
- LGR5 (leucine rich repeat containing G protein-coupled receptor 5): experiment (PMID 32222998)

Cell Ontology: CL:0011026
Papers: Regional Differences in Human Biliary Tissues and Corresponding In Vitro-Derived Organoids. Hepatology (Baltimore, Md.) 2020 (PMID 32222998)
